Relations of Homo sapiens TRAF4 in MSigDB transcription factor motif sets, through Pathway Commons

TRAF4 controls expression of ABHD17B; ACACA; ACADSB; ACBD5; ADAM11; ANKS1B; ARHGEF10L; ARL4C; ARPP21; ARRB1; ASIC1; ASIC2; ATP8B1; BACE2; BAMBI; BBX; BCL11A; BCL6; BEND4; BNC2; C1GALT1C1; C1QTNF6; CABLES1; CADM2; CALB2.
TRAF4 controls expression of CALD1; CBL; CDH6; CDKL5; CDKN2C; CEP290; CFL2; CHD2; CHRDL1; CLCA3P; CLDN4; CLRN1; CNMD; CNTLN; CNTNAP4; CREB5; CRTAC1; CYP46A1; DENND1B; DLG2; DLL4; DNASE1L3; EDC4; EFEMP1; ELF5.
TRAF4 controls expression of ELOA; ELP4; EN1; EPHA7; ERG; ESRRG; EYA1; FEZF2; FGF13; FOXB1; FOXN3; FOXP2; FYN; GABRA6; GARRE1; GBX2; GOLGA1; GPR85; GPX1; GRM8; HESX1; HIPK3; HOXA11; HOXA3; HOXA5.
TRAF4 controls expression of HOXB3; HOXB5; HOXB6; HOXB7; HP1BP3; HPSE2; HSD3B7; HYCC1; IKZF5; IMMP1L; IRX2; IRX2-DT; ITPR3; JPH3; KCTD15; KIRREL3-AS3; KLHL13; KRT2; KRT26; KRT84; KTN1; KYNU; LGALS12; LHFPL1; LMO3.
TRAF4 controls expression of LMO4; LOXHD1; LRFN5; LRR1; LRRC15; MAL2; MAP2K5; MBNL2; MDP1; MEF2C; MEIS2; MIR9-1HG; MKS1; MOXD1; MPPED2; MTUS1; MYH1; MYH2; MYT1; NECTIN3; NETO1; NEUROD6; NFIX; NOL4; NOL4L.
TRAF4 controls expression of NOS1; NPHP4; NPTX2; NPVF; NRAS; OGG1; OTP; OTUD7B; OTX2; PAK3; PAPPA; PATL1; PBX1; PCDHB15; PCF11; PDGFC; PDGFRA; PDZRN4; PELI2; PHOX2B; PLEKHA6; POGZ; POU2F1; PPM1E; PPP1R2B.
TRAF4 controls expression of PRDM1; PRDM10; PRDX2; PRKAG1; PRPF38B; PRRX1; PRSS12; PRUNE2; PTCH1; PTF1A; PTMA; PTPRC; RAB2B; RAB6A; RBFOX1; RCAN1; RCHY1; REEP4; RFX3; RFXANK; RIMS2; RLIM; ROR1; RPS19; RUNX1T1.
TRAF4 controls expression of SALL1; SALL3; SEC14L3; SEPHS1; SERTAD4; SKA2; SKIDA1; SLC16A9; SLC26A3; SLITRK5; SMARCA2; SOX4; SOX5; SPTB; SREK1; STC1; STOML2; TACSTD2; TAFA1; TBC1D21; TCP11L2; TEAD3; TFAP2D; THAP6; TMEM117.
TRAF4 controls expression of TMEM132E-DT; TMEM178A; TMEM255A; TNRC6A; TRAF3; TRPV1; TSPEAR; TTR; UBR5; UNC13B; WARS2; WNT3; YARS1; ZBTB18; ZC2HC1C; ZDHHC21; ZFPM2; ZIC3; ZNF148; ZNF281; ZNF362; ZNF423.
TRAF4 has its expression controlled by ATF2; ATF3; CDC5L; CREB1; EBF2; EGR1; EGR2; EGR3; FOXO4; GATA1; GCM1; GFI1; HNF1A; HNF4A; JUN; LEF1; MAZ; MECOM; NHLH1; PAX4; PAX5; PITX2; PTF1A; REL; RELA.
TRAF4 has its expression controlled by REPIN1; RFX1; RUNX2; SOX9; SP1; SREBF1; STAT1; STAT3; TCF12; TEAD1; TFAP4; TFCP2; TP53; ZIC1.